Relations of Homo sapiens SKIC8 in curated interaction databases, through Pathway Commons

SKIC8 interacts with ACVR1 (BIND/HPRD) [PMID 15761153]; ALS2 (IntAct) [PMID 32814053]; APP (IntAct) [PMID 32814053]; ASB15 (BioGRID) [PMID 24337577]; ASXL2 (BioGRID) [PMID 36180891]; ASXL3 (BioGRID) [PMID 36180891]; ATP6V1B2 (BioGRID) [PMID 26344197]; ATXN1 (IntAct) [PMID 32814053]; ATXN10 (IntAct) [PMID 32814053]; BAP1 (BioGRID) [PMID 35446349]; BARD1 (BioGRID) [PMID 22990118]; BIRC3 (IntAct/BioGRID) [PMID 23524849]; BMX (IntAct/BioGRID) [PMID 31980649]; BRD4 (BioGRID) [PMID 32416067]; BSCL2 (IntAct) [PMID 32814053]; CCDC97 (BioGRID) [PMID 33961781]; CCND1 (BioGRID) [PMID 33854235]; CCNF (BioGRID) [PMID 36114006]; CCT2 (BioGRID) [PMID 33961781, 37689310]; CCT3 (BioGRID) [PMID 33961781]; CCT4 (BioGRID) [PMID 33961781]; CCT5 (BioGRID) [PMID 33961781, 37689310]; CCT6A (BioGRID) [PMID 33961781, 37689310]; CCT6B (BioGRID) [PMID 33961781]; CCT7 (BioGRID) [PMID 33961781].
SKIC8 interacts with CCT8 (BioGRID) [PMID 33961781, 37689310]; CDC37 (IntAct) [PMID 25036637]; CDC73 (IntAct/DIP/BioGRID) [PMID 16024656, 19136632, 20178742, 20305087, 22451921, 24981860 and 6 more]; CDK11A (BioGRID) [PMID 36736316]; CDK11B (BioGRID) [PMID 36736316]; CDK8 (IntAct/BioGRID) [PMID 29568061]; CFTR (IntAct/BioGRID) [PMID 26618866]; CGAS (BioGRID) [PMID 30471916]; CHMP4B (BioGRID) [PMID 35831314]; CIAO1 (BioGRID) [PMID 23891004]; CIT (BioGRID) [PMID 31586073]; COPB1 (BioGRID) [PMID 35831314]; COPS5 (IntAct/BioGRID) [PMID 21145461]; CPSF4 (DIP) [PMID 19136632]; CSNK1G2 (IntAct/BioGRID) [PMID 32707033]; CSNK2A2 (IntAct/BioGRID) [PMID 32707033]; CTBP1 (IntAct) [PMID 31041561]; CTR9 (IntAct/BioGRID) [PMID 16024656, 20178742, 20305087, 22451921, 24981860, 26344197 and 3 more]; CUL3 (BioGRID) [PMID 35563538]; CUL4A (IntAct/BioGRID) [PMID 17041588, 31155351, 35831314]; CUL4B (IntAct/BioGRID) [PMID 17041588]; DBH (IntAct) [PMID 32814053]; DCTN1 (IntAct) [PMID 32814053]; DDA1 (BioGRID) [PMID 31155351]; DDB1 (BioGRID) [PMID 31155351, 35831314].
SKIC8 interacts with DDX3X (BioGRID) [PMID 26344197]; DISC1 (IntAct) [PMID 31413325]; DNAJC2 (BioGRID) [PMID 26344197]; DPP7 (BioGRID) [PMID 22863883]; DUSP10 (BioGRID) [PMID 28675297]; DYRK1A (BioGRID) [PMID 30773093]; EFTUD2 (BioGRID) [PMID 28515276]; ELAVL4 (IntAct) [PMID 32814053]; ELOA (BioGRID) [PMID 33298525]; ELOB (BioGRID) [PMID 31253590]; ERCC2 (BioGRID) [PMID 26344197]; ERCC8 (IntAct) [PMID 32814053]; ERRFI1 (BioGRID) [PMID 20351267]; ESR1 (IntAct/BioGRID) [PMID 31527615]; ESR2 (BioGRID) [PMID 29509190]; EZH2 (IntAct/BioGRID/HPRD) [PMID 16169070, 27634302]; FLNA (BioGRID) [PMID 37689310]; FXN (IntAct) [PMID 32814053]; FZR1 (BioGRID) [PMID 33306668]; G3BP2 (BioGRID) [PMID 35271311]; GDAP1 (IntAct) [PMID 32814053]; GFAP (IntAct) [PMID 32814053]; GLE1 (IntAct) [PMID 32814053]; GRB10 (IntAct/BioGRID) [PMID 31980649]; GRN (IntAct) [PMID 32814053].
SKIC8 interacts with H1-1 (BioGRID) [PMID 24360965]; H1-2 (BioGRID) [PMID 24360965]; H3C1 (BioGRID) [PMID 22451921]; H3C10 (BioGRID) [PMID 22451921]; H3C11 (BioGRID) [PMID 22451921]; H3C12 (BioGRID) [PMID 22451921]; H3C2 (BioGRID) [PMID 22451921]; H3C3 (BioGRID) [PMID 22451921]; H3C4 (BioGRID) [PMID 22451921]; H3C6 (BioGRID) [PMID 22451921]; H3C7 (BioGRID) [PMID 22451921]; H3C8 (BioGRID) [PMID 22451921]; HEXA (BioGRID) [PMID 22863883]; HK1 (BioGRID) [PMID 22863883]; HK2 (BioGRID) [PMID 22863883]; HOXD10 (IntAct) [PMID 32814053]; HTT (IntAct/BioGRID) [PMID 25959826, 32814053]; IFI16 (BioGRID) [PMID 25693804]; JPH3 (IntAct) [PMID 32814053]; KAT6A (BioGRID) [PMID 36180891]; KMT2A (IntAct/BioGRID) [PMID 20541477]; L1TD1 (IntAct) [PMID 25702638]; L3MBTL3 (IntAct/BioGRID) [PMID 24981860]; LARP7 (BioGRID) [PMID 29845934]; LEO1 (IntAct/BioGRID) [PMID 16024656, 20178742, 20305087, 22451921, 24981860, 26344197 and 3 more].
SKIC8 interacts with LMNA (IntAct) [PMID 32814053]; MCPH1 (BioGRID) [PMID 29150431]; MLH1 (BioGRID) [PMID 17148452]; MLLT3 (IntAct) [PMID 20541477]; MSRB3 (IntAct/BioGRID) [PMID 32296183]; MYCN (BioGRID) [PMID 35013218]; NDUFV2 (IntAct) [PMID 32814053]; NEK4 (IntAct/BioGRID) [PMID 25798074]; NOS3 (IntAct) [PMID 32814053]; NR2C2 (BioGRID) [PMID 30463901]; NUDC (BioGRID) [PMID 37689310]; PAF1 (IntAct/BioGRID) [PMID 16024656, 19410543, 20178742, 20305087, 22451921, 24981860 and 3 more]; PANK2 (IntAct) [PMID 32814053]; PARK7 (IntAct) [PMID 32814053]; PEX1 (IntAct) [PMID 32814053]; PEX26 (IntAct) [PMID 32814053]; PFDN1 (IntAct/BioGRID) [PMID 24981860, 33961781]; PFDN2 (IntAct/BioGRID) [PMID 24981860, 33961781, 37689310]; PFDN4 (IntAct/BioGRID) [PMID 24981860, 33961781]; PFDN5 (IntAct/BioGRID) [PMID 24981860, 33961781, 37689310]; PFDN6 (IntAct/BioGRID) [PMID 24981860, 33961781, 37689310]; PHB1 (BioGRID) [PMID 27025967]; PHF5A (IntAct/BioGRID) [PMID 24981860, 33961781]; PIH1D1 (BioGRID) [PMID 28515276]; PLCG1 (BioGRID) [PMID 22863883].
SKIC8 interacts with PLEKHA4 (BioGRID) [PMID 31091453]; PLK4 (IntAct/BioGRID) [PMID 24981860]; PPP1CC (BioGRID) [PMID 30344098]; PPP2CA (IntAct/BioGRID) [PMID 27880917]; PPP2CB (IntAct/BioGRID) [PMID 27880917]; PPP2R2D (IntAct/BioGRID) [PMID 28330616]; PPP4R1 (BioGRID) [PMID 37689310]; PRKN (IntAct/BioGRID) [PMID 32814053, 35256949]; PRNP (BioGRID) [PMID 21301993]; PSEN1 (IntAct) [PMID 32814053]; PSEN2 (IntAct) [PMID 32814053]; PSMA5 (BioGRID) [PMID 34831298]; PTPN11 (BioGRID) [PMID 21726809]; PTPN6 (BioGRID) [PMID 35938192]; PYGB (BioGRID) [PMID 22863883]; PYHIN1 (BioGRID) [PMID 28077445]; RAB7A (IntAct) [PMID 32814053]; RAD18 (BioGRID) [PMID 31076518]; RAN (BioGRID) [PMID 35271311]; RARS1 (BioGRID) [PMID 22863883]; RECQL4 (BioGRID) [PMID 29229926]; RELA (BioGRID) [PMID 27609421]; RIC8A (BioGRID) [PMID 22863883]; RIPK3 (IntAct) [PMID 14743216]; RNF11 (IntAct) [PMID 32814053].
SKIC8 interacts with RNF40 (BioGRID) [PMID 26344197]; RTF1 (IntAct/BioGRID) [PMID 20178742, 35831314]; SARNP (BioGRID) [PMID 22863883]; SETX (IntAct) [PMID 32814053]; SF3A1 (BioGRID) [PMID 35271311]; SF3A2 (BioGRID) [PMID 35271311]; SF3B1 (BioGRID) [PMID 33961781, 35271311]; SF3B2 (BioGRID) [PMID 35271311]; SF3B3 (BioGRID) [PMID 35271311]; SF3B5 (BioGRID) [PMID 35271311]; SF3B6 (BioGRID) [PMID 35271311]; SIRT6 (BioGRID) [PMID 34244565]; SKIC2 (IntAct/BioGRID) [PMID 16024656, 24981860, 33961781]; SKIC3 (IntAct/BioGRID) [PMID 16024656, 24981860, 33961781]; SMURF1 (BIND/HPRD) [PMID 15761153]; SNCA (IntAct) [PMID 32814053]; SNCB (IntAct) [PMID 32814053]; SNRPA (BioGRID) [PMID 35271311]; SNRPB (BioGRID) [PMID 35271311]; SNRPB2 (BioGRID) [PMID 35271311]; SNRPC (BioGRID) [PMID 35271311]; SNRPD2 (BioGRID) [PMID 35271311]; SNRPF (BioGRID) [PMID 35271311]; SOD1 (IntAct) [PMID 32814053]; SPRED1 (IntAct) [PMID 32814053].
SKIC8 interacts with SPTLC1 (IntAct) [PMID 32814053]; SSRP1 (BioGRID) [PMID 35271311]; SUPT5H (IntAct/BioGRID) [PMID 26496610]; SUZ12 (BioGRID) [PMID 27634302]; TARDBP (IntAct) [PMID 32814053]; TCEA1 (IntAct/BioGRID) [PMID 20178742]; TCP1 (BioGRID) [PMID 33961781, 37689310]; TGFBR1 (BIND/HPRD) [PMID 15761153]; TNIP2 (BioGRID) [PMID 27609421]; TOP1 (BioGRID) [PMID 35271311]; TRIM28 (BioGRID) [PMID 29955894]; TRIM67 (BioGRID) [PMID 36215168]; TTBK2 (IntAct) [PMID 32814053]; TTC33 (IntAct/BioGRID) [PMID 24981860, 33961781]; UBA3 (BioGRID) [PMID 22939629]; UBE2A (IntAct) [PMID 19410543]; UBE2B (IntAct) [PMID 19410543]; UBE2K (BioGRID) [PMID 22939629]; UCHL5 (BioGRID) [PMID 22939629]; USH1C (BioGRID) [PMID 22939629]; USP11 (BioGRID) [PMID 36490346]; VAPB (IntAct) [PMID 32814053]; VBP1 (IntAct/BioGRID) [PMID 24981860, 33961781, 37689310]; VHL (IntAct) [PMID 32814053]; VIRMA (BioGRID) [PMID 29507755].
SKIC8 interacts with WDR5 (BioGRID) [PMID 17041588]; WWP2 (BioGRID) [PMID 31048545]; XPO1 (BioGRID) [PMID 26673895]; YWHAQ (BioGRID) [PMID 15161933]; YWHAZ (IntAct) [PMID 15161933]; ZC3H18 (BioGRID) [PMID 29298432]; ZRANB1 (BioGRID) [PMID 35944360].
SKIC8 is in a complex with CDC73 (IntAct/CORUM) [PMID 14681455, 16307923, 20178742, 33811920]; CTR9 (IntAct/CORUM) [PMID 14681455, 16307923, 20178742, 33811920]; CUL4A (CORUM) [PMID 17041588]; DDB1 (CORUM) [PMID 17041588]; LEO1 (IntAct/CORUM) [PMID 14681455, 16307923, 20178742, 33811920]; PAF1 (IntAct/CORUM) [PMID 14681455, 16307923, 20178742, 33811920]; RTF1 (IntAct) [PMID 14681455, 20178742, 33811920]; SKIC2 (IntAct/CORUM) [PMID 14681455, 16024656, 35120588]; SKIC3 (IntAct/CORUM) [PMID 14681455, 16024656, 35120588].